# ALG9-CDG

Organism: Homo sapiens
Source: Orphanet rare diseases and associated genes

A rare form of congenital disorders of N-linked glycosylation characterized by progressive microcephaly, hypotonia, developmental delay, drug-resistant infantile epilepsy, and hepatomegaly. Additional features that may be observed include failure to thrive, pericardial effusion, renal cysts, skeletal dysplasia, facial dysmorphism (frontal bossing, hypertelorism, depressed nasal bridge, low-seated ears, large mouth) and hydrops fetalis. The disease is caused by loss-of-function mutations in the gene ALG9 (11q23).

Associated genes (1):
- ALG9 (ALG9 alpha-1,2-mannosyltransferase): disease-causing germline mutation(s) (loss of function), PMID:20301507

Identifier: ORPHA:79328
Parent terms: is a Disorder of protein N-glycosylation; is a Congenital disorder of glycosylation with epilepsy as a major feature; is a Rare syndromic intellectual disability without multiple congenital anomalies/dysmorphic syndrome; is a Congenital disorder of glycosylation with hepatic involvement
